# Disc

Organism: Homo sapiens
Source: Enrichr library Jensen TISSUES
Set type: genes or proteins expressed in a tissue or cell type
Resource: http://tissues.jensenlab.org/

Genes (13):
ACP7, CCAR1, CDIP1, DDX53, DISC2, DTNBP1, ERICD, EXOSC8, HBQ1, MTFR1, PPP3CC, PRODH2, RPL34
